Disease: Griscelli syndrome type 3
Species: Homo sapiens
Database: Orphanet rare diseases and associated genes
Identifier: ORPHA:79478
Parent terms: is a Griscelli syndrome

Associated genes (2):
- MYO5A (myosin VA): disease-causing germline mutation(s), PMID:12897212
- MLPH (melanophilin): disease-causing germline mutation(s)
